# PMC2685981__F1

Organism: Homo sapiens
Source: Harmonizome dataset PFOCR Pathway Figure Associations 2024
Set type: pathway
Association: protein-pathway associations extracted from figures in published literature
Measurement: association by literature curation

Gene Expression Profiling of Lymphoblasts from Autistic and Nonaffected Sib Pairs: Altered Pathways in Neuronal Development and Steroid Biosynthesis (Pathway Figure Optical Character Recognition, )

Genes (36):
- ASPSCR1 (ASPSCR1 tether for SLC2A4, UBX domain containing)
- ATP2B2 (ATPase plasma membrane Ca2+ transporting 2)
- ATRN (attractin)
- BCL7A (BAF chromatin remodeling complex subunit BCL7A)
- CD36 (CD36 molecule (CD36 blood group))
- CD9 (CD9 molecule)
- COL24A1 (collagen type XXIV alpha 1 chain)
- CXCR4 (C-X-C motif chemokine receptor 4)
- FAP (fibroblast activation protein alpha)
- GOT2 (glutamic-oxaloacetic transaminase 2)
- HSPA1A (heat shock protein family A (Hsp70) member 1A)
- HSPD1 (heat shock protein family D (Hsp60) member 1)
- IFI16 (interferon gamma inducible protein 16)
- IL13 (interleukin 13)
- IL1A (interleukin 1 alpha)
- IL4 (interleukin 4)
- IL4R (interleukin 4 receptor)
- INS (insulin)
- LEP (leptin)
- LIFR (LIF receptor subunit alpha)
- LITAF (lipopolysaccharide induced TNF factor)
- LMO4 (LIM domain only 4)
- NFKBIZ (NFKB inhibitor zeta)
- PC (pyruvate carboxylase)
- PDE4DIP (phosphodiesterase 4D interacting protein)
- PRKCZ (protein kinase C zeta)
- RELA (RELA proto-oncogene, NF-kB subunit)
- SCARB1 (scavenger receptor class B member 1)
- SCN5A (sodium voltage-gated channel alpha subunit 5)
- SDC4 (syndecan 4)
- SP1 (Sp1 transcription factor)
- SRD5A1 (steroid 5 alpha-reductase 1)
- SVIL (supervillin)
- TLR4 (toll like receptor 4)
- TNF (tumor necrosis factor)
- WASF2 (WASP family member 2)

Study: PMC2685981
Link: https://pfocr.wikipathways.org/figures/PMC2685981__F1.html
